Pathway: Fructose Intolerance, Hereditary
Species: Rattus norvegicus
Database: PathWhiz, Enrichment Map gene sets
Identifier: PW000702
Note: members projected from human orthologs

Genes (17):
Fcsk, Phpt1, Fbp1, Gmds, Tpi1l2, Mpi, Gmppb, Aldob, Pmm1, Gfus, Pfkl, Fpgt, Khk, Akr1b1, Pfkfb1, Sord, Aldoa
